RBM27
Homo sapiens, miEAA, miRTarBase mature

microRNAs (60):
- hsa-miR-142-3p
- hsa-miR-1279
- hsa-miR-4770
- hsa-miR-4755-5p
- hsa-miR-301a-3p
- hsa-miR-2681-3p
- hsa-miR-137-3p
- hsa-miR-548p
- hsa-miR-4772-5p
- hsa-miR-367-3p
- hsa-miR-197-3p
- hsa-miR-1226-3p
- hsa-miR-15b-5p
- hsa-miR-125a-3p
- hsa-miR-4671-3p
- hsa-let-7g-3p
- hsa-miR-942-5p
- hsa-miR-130b-3p
- hsa-miR-5006-3p
- hsa-miR-587
- hsa-miR-3611
- hsa-miR-301b-3p
- hsa-miR-8075
- hsa-miR-5088-3p
- hsa-miR-4482-5p
- hsa-miR-363-3p
- hsa-miR-92a-3p
- hsa-miR-3666
- hsa-miR-6809-3p
- hsa-miR-130b-5p
- hsa-miR-3130-5p
- hsa-miR-3121-3p
- hsa-miR-96-3p
- hsa-miR-6516-3p
- hsa-miR-576-3p
- hsa-miR-4708-5p
- hsa-miR-454-3p
- hsa-miR-6088
- hsa-miR-889-3p
- hsa-miR-211-5p
- hsa-miR-92b-3p
- hsa-miR-25-3p
- hsa-miR-5690
- hsa-miR-143-3p
- hsa-miR-32-5p
- hsa-miR-204-5p
- hsa-miR-582-5p
- hsa-miR-383-5p
- hsa-miR-6870-3p
- hsa-miR-4295
- hsa-miR-130a-3p
- hsa-miR-4473
- hsa-miR-186-5p
- hsa-let-7a-2-3p
- hsa-miR-4712-3p
- hsa-miR-623
- hsa-miR-628-5p
- hsa-miR-500b-3p
- hsa-miR-4753-3p
- hsa-miR-1910-5p
